first cell cycle pseudocleavage
Caenorhabditis elegans, Gene Ontology annotations

A process that occurs during the first cell cycle in an embryo, in which anterior cortical contractions culminate in a single partial constriction of the embryo called the pseudocleavage furrow. An example of this process is found in nematode worms.

Identifier: GO:0030590
Parent terms: is a pseudocleavage
Aspect: biological process
Evidence codes: IMP mutant phenotype

Genes annotated directly (6):
- saps-1 (Serine/threonine-protein phosphatase 6 regulatory subunit): involved in, IMP PMID:20040490
- ani-1 (Anillin-like protein 1): involved in, IMP PMID:15930113
- pam-1 (Puromycin-sensitive aminopeptidase): involved in, IMP PMID:20599902
- csnk-1 (Casein kinase I gamma): involved in, IMP (happens during embryo development) PMID:18694560
- pph-6 (Serine/threonine-protein phosphatase 6 catalytic subunit): involved in, IMP PMID:20040490
- par-5 (14-3-3 domain-containing protein;14-3-3-like protein 1): involved in, IMP PMID:11784094
